Organism: Homo sapiens
Source: Enrichr library PFOCR Pathways 2023
Set type: genes read from a pathway figure of a published paper
Resource: https://pfocr.wikipathways.org/

Genes (9):
SRC, CDC42, RAC1, ROCK1, JUN, AKT1, FOS, MTOR, PAK1

Gene list: PMC4062707 F2
Study: PMC4062707
